Organism: Mus musculus
Source: miEAA, miRWalk GO mature

microRNAs (3):
mmu-miR-149-5p, mmu-miR-24-3p, mmu-miR-26b-5p

microRNA set: GO0021854 hypothalamus development
